Disease: urocanase deficiency
Species: Xenopus laevis
Database: Alliance of Genome Resources disease annotations
Description: A histidine metabolism disease characterized by urocanic aciduria and other variable manifestations including intellectual disability and intermittent ataxia that has material basis in mutation homozygous or compound heterozygous in the UROC1 gene on chromosome 3q21.3.
Identifier: DOID:0112180
Synonyms: encephalopathy due to urocanase deficiency; high urine urocanic acid levels; urocanate hydratase deficiency; urocanic aciduria; UROCD
Parent terms: is a autosomal recessive disease; is a histidine metabolism disease
Evidence codes: IEA electronic annotation

Associated genes (1):
- uroc1.L (urocanate hydratase 1 L homeolog): implicated via orthology, IEA based on UROC1 (Hsa)
